X-LINKED MONOGENIC DISEASE
Homo sapiens, Enrichr library Jensen DISEASES Curated 2025

Set type: genes associated with a disease
Resource: http://diseases.jensenlab.org/

Genes (65):
SLC16A2, SLC9A6, FOXP3, MAOA, MAGT1, ABCB7, AFF2, CD40LG, RPS6KA3, PIGA, EFNB1, L1CAM, SAA1, GPC4, NDP, IL2RG, DMD, ARSL, UPF3B, CFTR, SLC35A2, PRPS1, SAA2, CLCN5, HCCS,
MECP2, GATA1, FLNA, WDR45, TRAPPC2, ALAS2, FMR1, TAF1, ATRX, GPR101, EBP, CASK, PORCN, SMS, MID1, MED12, NR0B1, PGK1, UBA1, FGD1, SPECC1L, HPRT1, GPC3, XK, CDKL5,
PHF8, LAMP2, AR, BCOR, PQBP1, OFD1, PLP1, ARX, NSDHL, RS1, OCRL, BTK, HFE, WAS, ABCD1
